GO term: tRNA (cytidine(32)-2'-O-ribose)-methyltransferase activity
Species: Candida dubliniensis CD36
Database: Gene Ontology annotations
Description: Catalysis of the reaction: cytidine(32) in tRNA + S-adenosyl-L-methionine = 2'-O-methylcytidine(32) in tRNA + S-adenosyl-L-homocysteine + H+.
Identifier: GO:0106339
Synonyms: tRNA (cytidine 32-2'-O)-methyltransferase activity; tRNA (cytidine(32)-2'-O)-methyltransferase activity
Parent terms: is a tRNA (cytidine) methyltransferase activity
Aspect: molecular function
Evidence codes: IEA electronic annotation

Genes annotated directly (1):
- CD36_87310 (tRNA methyltransferase): enables, IEA
